Phenotype: forebrain
Species: Danio rerio
Database: ZFIN single-gene phenotypes, by affected structure or process
Description: The most anterior region the brain including both the telencephalon and diencephalon.
Identifier: ZFA:0000109
Synonyms: prosencephalon
Parent terms: is a anatomical entity; is a multi-tissue structure; part of brain
Child terms with annotated genes: telencephalon (202); diencephalon (408); forebrain ventricle (27); telencephalon diencephalon boundary (1); thalamic eminence (1); lateral forebrain bundle (1)
Aspect: zebrafish anatomy
Further genes annotated only to more specific terms: 415

Genes whose perturbation gives this phenotype (246):
- snf8: (neuronal stem cell mislocalised) NHGRI-1 + MO1-snf8 + MO4-tp53 ZDB-PUB-240301-10
- unm_tj20c: (quality) unm_tj20c<tj20c> ZDB-PUB-060503-2; (morphology) unm_tj20c<tj20c/tj20c> ZDB-PUB-970210-19
- ap1g1 (adaptor related protein complex 1 subunit gamma 1): (morphology) WT + MO2-ap1g1 ZDB-PUB-170405-7; (decreased amount) WT + MO2-ap1g1 ZDB-PUB-170405-7
- lgi1b (leucine rich glioma inactivated 1b): (apoptotic) WT + MO1-lgi1b ZDB-PUB-111117-19
- agrn: (decreased amount) AB + MO2-agrn ZDB-PUB-170512-2
- top2a: (atrophied) top2a<ucd3/ucd3> (AB) ZDB-PUB-111129-29
- rdy: (quality) rdy<m369> (AB) ZDB-PUB-060503-2
- usp43a: (bulbous) AB + MO1-usp43a ZDB-PUB-100105-30
- esrrga: (shape) WT + MO2-esrrga ZDB-PUB-140513-127; (shape) WT + MO1-esrrga ZDB-PUB-140513-127
- ndr1: (aplastic) ndr1<cz35/cz35> ZDB-PUB-070820-1
- usp25 (ubiquitin specific peptidase 25): (bulbous) WT + MO1-usp25 ZDB-PUB-100105-30
- end: (quality) end<m591> (AB) ZDB-PUB-060503-2
- nomo: (GABAergic neuron decreased amount) nomo<zf3952/zf3952>; ion84Tg/ion84Tg ZDB-PUB-240123-5; (glutamatergic neuron decreased amount) nomo<zf3952/zf3952>; nns14Tg/nns14Tg ZDB-PUB-240123-5
- gnl3 (G protein nucleolar 3): (commissural neuron axon guidance disrupted) gnl3<hi299Tg/hi299Tg> (AB/TU) ZDB-PUB-100910-14; (decreased size) gnl3<hu3259/hu3259> ZDB-PUB-110524-17
- pgap3: (decreased amount) vu19Tg + MO1-pgap3 ZDB-PUB-200731-13
- ptpro: (decreased size) AB + MO2-ptpro ZDB-PUB-130211-5; (decreased size) AB + MO1-ptpro ZDB-PUB-130211-5
- coro1a (coronin 1A): (axon disorganized) WT + MO1-coro1a ZDB-PUB-120510-20; (axon decreased size) WT + MO1-coro1a ZDB-PUB-120510-20
- spw: (quality) spw<m541> (AB) ZDB-PUB-060503-2; (quality) spw<m332> (AB) ZDB-PUB-060503-2
- lima1a: (decreased amount) lima1a<tud39Gt/+> (AB) ZDB-PUB-151119-16; (absent) lima1a<tud39Gt/tud39Gt> (AB) ZDB-PUB-151119-16
- ndr2: (decreased size) ndr2<te262c/te262c> ZDB-PUB-970210-11; (ventral region constricted) ndr2<tf219/tf219> ZDB-PUB-970210-11; (decreased size) ndr2<tf219/tf219> ZDB-PUB-970210-11; 7 more
- axin1: (quality) axin1<tm13/tm13> ZDB-PUB-060503-2; (decreased size) axin1<tm213/tm213> ZDB-PUB-080327-8; (absent) axin1<tm213/tm213> ZDB-PUB-141024-3; 1 more
- spock1: (metallopeptidase activity increased process quality) spock1<hm41/hm41>; s896Tg ZDB-PUB-230713-39
- maza: (decreased width) WT + MO1-maza ZDB-PUB-120510-20
- ppp1r12a: (commissural neuron axon guidance disrupted) ppp1r12a<hi2653Tg/hi2653Tg> (AB/TU) ZDB-PUB-100910-14
- spm: (quality) spm<m333> (AB) ZDB-PUB-060503-2
- rrm2: (commissural neuron axon guidance disrupted) rrm2<hi1706Tg/hi1706Tg> (AB/TU) ZDB-PUB-100910-14
- epm2a: (neuronal action potential increased magnitude) epm2a<zf3794/zf3794> (AB) ZDB-PUB-250109-143; (neuronal action potential increased duration) epm2a<zf3794/zf3794> (AB) ZDB-PUB-250109-143
- solr: (quality) solr<m461> (AB) ZDB-PUB-060503-2
- eif2b3: (decreased amount) eif2b3<ck156a/ck156a> ZDB-PUB-210202-2
- kif11: (commissural neuron axon guidance disrupted) kif11<hi3112aTg/hi3112aTg> (AB/TU) ZDB-PUB-100910-14
- llgl1: (decreased size) WT + MO2-llgl1 ZDB-PUB-090217-29
- tubgcp2: (mitotic cell cycle increased process quality) nl1Tg + MO1-tubgcp2 + MO4-tp53 (AB/TL) ZDB-PUB-220911-19; (mitotic cell cycle increased process quality) nl1Tg + MO2-tubgcp2 + MO4-tp53 (AB/TL) ZDB-PUB-220911-19
- smoc1: (morphology) WT + MO1-smoc1 ZDB-PUB-110110-6
- let: (quality) let<m639> (AB) ZDB-PUB-060503-2
- cud: (quality) cud<m409> (AB) ZDB-PUB-060503-2; (quality) cud<m432> (AB) ZDB-PUB-060503-2
- tlcd3ba: (increased width) tlcd3ba<wi720/wi720> ZDB-PUB-170922-5; (axon decreased size) WT + MO1-tlcd3ba ZDB-PUB-120510-20; (axon disorganized) WT + MO1-tlcd3ba ZDB-PUB-120510-20; 1 more
- med12: (quality) med12<y81/y81> ZDB-PUB-060503-2; (has fewer parts of type dopaminergic neuron) med12<m807/m807> ZDB-PUB-061108-27; (quality) med12<y82/y82> ZDB-PUB-060503-2; 1 more
- unm_m488: (quality) unm_m488<m488> (AB) ZDB-PUB-060503-2
- rps4x: (protruding) AB + MO1-rps4x ZDB-PUB-061229-22
- ogt.2: (decreased size) WT + MO1-ogt.2 ZDB-PUB-090424-24
- adcyap1a: (deformed) WT + MO1-adcyap1a + MO2-adcyap1a ZDB-PUB-060816-2; (structure) WT + MO1-adcyap1a + MO2-adcyap1a ZDB-PUB-060816-2
- appl1: (apoptotic) WT + MO1-appl1 ZDB-PUB-080506-13; (apoptotic) WT + MO1-appl1 + MO1-tp53 ZDB-PUB-080506-13
- nf2b: (decreased size) nf2b<hi3332Tg> ZDB-PUB-050711-9
- alkbh4: (absent) alkbh4<tsu20/tsu20> ZDB-PUB-170920-7
- ddb1: (cell death increased occurrence) ddb1<m863/m863> ZDB-PUB-150801-8
- scn1lab: (neuronal action potential process quality) scn1lab<s552/s552> (TL) ZDB-PUB-151016-5; (transmission of nerve impulse increased occurrence) scn1lab<s552/s552> ZDB-PUB-190122-5
- adcyap1b (adenylate cyclase activating polypeptide 1b): (structure) WT + MO1-adcyap1b + MO2-adcyap1b ZDB-PUB-060816-2; (deformed) WT + MO1-adcyap1b + MO2-adcyap1b ZDB-PUB-060816-2
- boc: (physical object quality) vu17Tg + MO1-boc ZDB-PUB-101201-47; (physical object quality) boc<ty54z/ty54z> ZDB-PUB-101201-47
- rtn4a: (decreased size) WT + MO11-rtn4a + MO14-rtn4a + MO9-rtn4a ZDB-PUB-140513-98; (flattened) WT + MO11-rtn4a + MO14-rtn4a + MO9-rtn4a ZDB-PUB-140513-98; (decreased size) WT + MO9-rtn4a ZDB-PUB-140513-98
- maj: (quality) maj<m506> (AB) ZDB-PUB-060503-2
- ccm2: (brain vasculature morphology) y1Tg + CRISPR1-ccm2 + CRISPR2-ccm2 + CRISPR3-ccm2 + CRISPR4-ccm2 ZDB-PUB-210521-4
- rps3a: (protruding) AB + MO1-rps3a ZDB-PUB-061229-22
- aldh1a3: (decreased amount) AB + MO1-aldh1a3 ZDB-PUB-170512-2
- cln3: (apoptotic body increased amount) TL + MO1-cln3 ZDB-PUB-160622-4
- abhd11: (commissural neuron axon guidance disrupted) abhd11<hi3305Tg/hi3305Tg> (AB/TU) ZDB-PUB-100910-14
- cdk10: (apoptotic) WT + MO1-cdk10 + MO4-tp53 ZDB-PUB-130816-36
- kctd13: (axon decreased size) WT + MO2-kctd13 ZDB-PUB-120510-20; (axon disorganized) WT + MO2-kctd13 ZDB-PUB-120510-20; (asymmetrical) WT + MO1-kctd13 ZDB-PUB-120522-13; 1 more
- ddx56 (DEAD-box helicase 56): (decreased size) ddx56<hi3073Tg/hi3073Tg> ZDB-PUB-040708-1; (pointed) ddx56<hi3073Tg/hi3073Tg> ZDB-PUB-040708-1; (quality) ddx56<hi3073Tg> ZDB-PUB-060503-2
- ctr9: (increased area) AB + CRISPR1-ctr9 + CRISPR2-ctr9 + CRISPR3-ctr9 ZDB-PUB-220622-40; (increased distribution) AB + CRISPR1-ctr9 + CRISPR2-ctr9 + CRISPR3-ctr9 ZDB-PUB-220622-40
- rps19: (decreased size) WT + MO2-rps19 ZDB-PUB-080610-9; (morphology) AB + MO1-rps19 ZDB-PUB-061229-22; (protruding) AB + MO1-rps19 ZDB-PUB-061229-22; 1 more
- stxbp1b (syntaxin binding protein 1b): (electric potential) stxbp1b<s3001/s3001> (WIK) ZDB-PUB-160311-4
- nanos1: (absent) nanos1<zf3689/zf3689> (TU) ZDB-PUB-210815-3
- kif22: (axon decreased size) WT + MO1-kif22 ZDB-PUB-120510-20; (axon disorganized) WT + MO1-kif22 ZDB-PUB-120510-20
- rps29: (morphology) AB + MO1-rps29 ZDB-PUB-061229-22
- kep: (quality) kep<m733> (AB) ZDB-PUB-060503-2
- twist1b: (anterior region non-functional) WT + MO2-twist1b ZDB-PUB-111122-21; (anterior region non-functional) WT + MO1-twist1b ZDB-PUB-111122-21
- wnt8b: (Roundabout signaling pathway involved in axon guidance increased process quality) WT + MO2-wnt8b ZDB-PUB-130312-5; (lacks all parts of type anterior commissure) WT + MO2-wnt8b ZDB-PUB-130312-5
- tbc1d23: (morphology) WT + MO1-tbc1d23 ZDB-PUB-191022-12; (morphology) rw0130aTg + MO1-tbc1d23 ZDB-PUB-170822-8; (morphology) knu3Tg + MO1-tbc1d23 ZDB-PUB-191022-12
- ent: (quality) ent<m584> (AB) ZDB-PUB-060503-2
- kas: (quality) kas<ty122/ty122> ZDB-PUB-060503-2
- unm_th5d: (quality) unm_th5d<th5d> ZDB-PUB-060503-2
- unm_tp71e: (morphology) unm_tp71e<tp71e/tp71e> ZDB-PUB-970210-16; (quality) unm_tp71e<tp71e> ZDB-PUB-060503-2
- rnf152 (ring finger protein 152): (decreased amount) WT + MO1-rnf152 ZDB-PUB-171226-2
- crbn: (cell population proliferation decreased occurrence) WT + MO2-crbn ZDB-PUB-190507-40; (primary neuron decreased amount) WT + MO3-crbn ZDB-PUB-190507-40; (primary neuron decreased amount) WT + MO2-crbn ZDB-PUB-190507-40
- wnt5b: (commissural neuron axon guidance disrupted) wnt5b<hi1780bTg/hi1780bTg> (AB/TU) ZDB-PUB-100910-14
- tdgf1: (morphology) tdgf1<m134/m134> ZDB-PUB-090310-5; (protruding) WT + CRISPR2-tdgf1 ZDB-PUB-180913-27; (aplastic) tdgf1<tz257/tz257> ZDB-PUB-080218-4
- ext2: (decreased size) ext2<tf205/tf205> ZDB-PUB-970210-36; (decreased size) ext2<tw25e/tw25e> ZDB-PUB-970210-36; (decreased size) ext2<to273b/to273b> ZDB-PUB-970210-36
- trim69: (decreased amount) WT + MO1-trim69 ZDB-PUB-160407-2
- plxna1a: (hypoplastic) sb2Tg + MO2-plxna1a ZDB-PUB-210601-8
- csrnp1b: (physical object quality) WT + MO1-csrnp1b ZDB-PUB-090629-18
- appb: (decreased amount) appb<zf3355/zf3355> (AB) ZDB-PUB-200625-3
- aus: (quality) aus<t294> ZDB-PUB-060503-2
- arhgap35a: (neuron decreased amount) arhgap35a<nu203/nu203>; zf103Tg ZDB-PUB-221001-6
- hsbp1b: (decreased amount) WT + MO1-hsbp1b ZDB-PUB-140303-9
- peli1b: (decreased amount) WT + MO1-peli1b ZDB-PUB-190205-11
- aoi: (quality) aoi<tr222d/tr222d> ZDB-PUB-060503-2
- cnbpa: (malformed) WT + MO2-cnbpa ZDB-PUB-111027-14
- ogt.1: (decreased size) WT + MO1-ogt.1 ZDB-PUB-090424-24
- vars1: (decreased size) vars1<lv101/lv101> ZDB-PUB-190214-3
- mib1: (action potential increased occurrence) mib1<hi904Tg/hi904Tg> ZDB-PUB-101018-27; (increased size) mib1<hi904Tg/hi904Tg> ZDB-PUB-040708-1; (increased distribution) mib1<ta52b/ta52b> ZDB-PUB-240609-9; 2 more
- apo: (quality) apo<m491> (AB) ZDB-PUB-060503-2; (quality) apo<m404> (AB) ZDB-PUB-060503-2
- wnt8a: (distended) WT + MO1-wnt8a + MO2-wnt8a ZDB-PUB-011116-4; (increased size) WT + MO1-wnt8a + MO2-wnt8a ZDB-PUB-111129-1; (prominent) WT + MO1-wnt8a + MO2-wnt8a ZDB-PUB-011116-4; 1 more
- wnt11f2: (structure) WT + MO1-wnt11f2 ZDB-PUB-111115-2; (anterior region aplastic) WT + MO1-wnt11f2 ZDB-PUB-111115-2; (quality) wnt11f2<tz216/tz216> ZDB-PUB-060503-2; 1 more
- syn3: (decreased amount) AB + MO1-syn3 ZDB-PUB-221212-1
- cygb1: (decreased amount) cygb1<sud20/sud20> (RW) ZDB-PUB-201229-21
- hnf1ba: (commissural neuron axon guidance disrupted) hnf1ba<hi1843Tg/hi1843Tg> (AB/TU) ZDB-PUB-100910-14
- tulp3 (TUB like protein 3): (apoptotic process increased occurrence) AB + MO1-tulp3 + MO4-tp53 ZDB-PUB-201120-123
- bptf: (increased size) TU + MO2-bptf + MO3-bptf ZDB-PUB-150605-3; (apoptotic process increased occurrence) WT + CRISPR1-bptf ZDB-PUB-170926-13
- nol10 (nucleolar protein 10): (pointed) nol10<hi2806Tg/hi2806Tg> ZDB-PUB-040708-1; (quality) nol10<hi2806Tg> ZDB-PUB-060503-2
- gabra2a (gamma-aminobutyric acid type A receptor subunit alpha2a): (cell apoptotic) AB + MO1-gabra2a ZDB-PUB-171113-12; (increased amount) AB + MO1-gabra2a ZDB-PUB-171113-12
- st8sia3: (agenesis) WT + MO1-st8sia3 ZDB-PUB-080227-20
- sfpq: (axon decreased amount) sfpq<tr241/tr241> ZDB-PUB-070330-42; (neuron projection molecular quality) sfpq<kg41/kg41>; knu3Tg ZDB-PUB-221123-8; (commissural neuron axon guidance disrupted) sfpq<hi1779Tg/hi1779Tg> (AB/TU) ZDB-PUB-100910-14
- rhoab: (apoptotic) WT + MO1-rhoab ZDB-PUB-070920-21
- cep55l: (apoptotic process increased process quality) cep55l<e48/e48> ZDB-PUB-150211-5
- neurog1: (dopaminergic neuron absent) WT + MO3-neurog1 ZDB-PUB-060323-29
- yur: (quality) yur<m479> (AB) ZDB-PUB-060503-2
- rplp2b: (protruding) AB + MO1-rplp2b ZDB-PUB-061229-22
- fgf22: (decreased amount) WT + MO1-fgf22 ZDB-PUB-231003-57; (oligodendrocyte development increased process quality) WT + MO1-fgf22 ZDB-PUB-231003-57; (oligodendrocyte increased amount) WT + MO1-fgf22 ZDB-PUB-231003-57; 5 more
- vps16: (nucleus condensed) vps16<wsu4/wsu4> (AB) ZDB-PUB-240713-22; (apoptotic process increased process quality) vps16<wsu4/wsu4> (AB) ZDB-PUB-240713-22
- lamb1a: (commissural neuron axon guidance disrupted) lamb1a<hi1297Tg/hi1297Tg> (AB/TU) ZDB-PUB-100910-14
- cnr1: (neuron projection mislocalised) zf103Tg + MO2-cnr1 ZDB-PUB-191231-1
- tpp1: (lysosome increased size) tpp1<sa11/sa11> ZDB-PUB-130423-4
- rpl35: (protruding) AB + MO1-rpl35 ZDB-PUB-061229-22
- gali: (quality) gali<m492> (AB) ZDB-PUB-060503-2; (quality) gali<m510> (AB) ZDB-PUB-060503-2
- def6a: (structure) WT + MO2-def6a ZDB-PUB-111115-2
- bysl (bystin like): (pointed) bysl<hi3351Tg/hi3351Tg> ZDB-PUB-040708-1; (quality) bysl<hi3351Tg> ZDB-PUB-060503-2; (commissural neuron axon guidance disrupted) bysl<hi3351Tg/hi3351Tg> (AB/TU) ZDB-PUB-100910-14
- nr2f1b (nuclear receptor subfamily 2, group F, member 1b): (decreased amount) nr2f1b<sud22/sud22> ZDB-PUB-240124-11
- dtymk: (apoptotic process increased process quality) dtymk<zf3834/zf3834> (AB) ZDB-PUB-211221-7
- fgf8a: (decreased amount) AB + MO1-fgf8a ZDB-PUB-170512-2; (absent) fgf8a<ti282a/+> ZDB-PUB-201229-42; (absent) fgf8a<ti282a/ti282a> ZDB-PUB-201229-42
- mur: (apoptotic) mur<th257/th257> ZDB-PUB-970210-19
- hub: (quality) hub<m727> (AB) ZDB-PUB-060503-2
- rpl10: (apoptotic process increased process quality) WT + MO2-rpl10 ZDB-PUB-141016-1
- pou5f3: (commissural neuron axon guidance disrupted) pou5f3<hi349Tg/hi349Tg> (AB/TU) ZDB-PUB-100910-14
- ids: (ventricular zone increased amount) WT + MO1-ids ZDB-PUB-190223-15
- pitpnc1a (phosphatidylinositol transfer protein cytoplasmic 1a): (ventral region increased amount) pitpnc1a<u506/u506> (AB/TL) ZDB-PUB-180809-7; (dorsal region increased amount) pitpnc1a<u506/u506> (AB/TL) ZDB-PUB-180809-7
- mgr: (quality) mgr<m480> (AB) ZDB-PUB-060503-2
- qtman: (decreased amount) AB + MO1-gtdc1 ZDB-PUB-170404-16
- disc1: (truncated) WT + MO5-disc1 ZDB-PUB-111122-37
- unm_m383: (quality) unm_m383<m383> (AB) ZDB-PUB-060503-2
- polr1f: (commissural neuron axon guidance disrupted) polr1f<hi2573aTg/hi2573aTg> (AB/TU) ZDB-PUB-100910-14
- znf385c: (apoptotic) WT + MO1-znf385c ZDB-PUB-150201-4
- rpl6 (ribosomal protein L6): (increased size) AB + MO1-rpl6 ZDB-PUB-061229-22
- cdh2: (commissural neuron axon guidance disrupted) cdh2<hi3644Tg/hi3644Tg> (AB/TU) ZDB-PUB-100910-14
- dzd: (quality) dzd<fmv69> ZDB-PUB-060503-2
- utp11 (UTP11 small subunit processome component): (commissural neuron axon guidance disrupted) utp11<hi2937Tg/hi2937Tg> (AB/TU) ZDB-PUB-100910-14
- zfp36l2: (hypoplastic) WT + MO1-zfp36l2 ZDB-PUB-240207-1
- slc16a2: (decreased amount) slc16a2<biu4/biu4> ZDB-PUB-220311-20; (decreased distribution) slc16a2<biu4/biu4> ZDB-PUB-220311-20; (decreased amount) AB + MO5-slc16a2 ZDB-PUB-171204-35
- chsy1: (medial region aplastic) WT + MO2-chsy1 + MO4-tp53 ZDB-PUB-101209-20; (medial region aplastic) WT + MO1-chsy1 ZDB-PUB-101209-20
- unm_ty236b: (quality) unm_ty236b<ty236b> ZDB-PUB-060503-2
- unm_m413: (hemorrhagic) unm_m413<m413/m413> (AB) ZDB-PUB-970210-24
- notch3: (asymmetric stem cell division increased occurrence) notch3<fh332/fh332> ZDB-PUB-130729-10
- ocrl: (neuron electrical conductivity) ocrl<umc5Tg/umc5Tg> ZDB-PUB-120111-6
- fezf2: (serotonergic neuron decreased amount) fezf2<m808/m808> (AB) ZDB-PUB-070427-11; (dopaminergic neuron decreased amount) fezf2<m808/m808> (AB) ZDB-PUB-070427-11
- kdm6al: (neuron differentiation decreased process quality) AB/TL + MO2-kdm6al + MO3-kdm6al ZDB-PUB-150515-6; (nucleus elongated) AB/TL + MO2-kdm6al + MO3-kdm6al ZDB-PUB-150515-6
- dharma: (absent) dharma<m168/m168> (AB) ZDB-PUB-990511-18; (absent) dharma<m168/m168> (AB) ZDB-PUB-000201-10
- adsl: (neuroblast decreased amount) AB/EKW + MO1-adsl ZDB-PUB-220209-9
- sat: (quality) sat<m465> (AB) ZDB-PUB-060503-2
- nanog: (morphology) WT + MO1-nanog ZDB-PUB-200724-27
- hif1al: (decreased size) WT + MO3-hif1al ZDB-PUB-160115-4
- zdhhc15b: (morphology) AB + MO1-zdhhc15b ZDB-PUB-150623-9; (decreased size) AB + MO1-zdhhc15b ZDB-PUB-150623-9; (decreased amount) AB + MO1-zdhhc15b ZDB-PUB-150623-9
- pcdh19: (condensed) WT + MO2-pcdh19 ZDB-PUB-090727-4
- ctnnb2: (aplastic) WT + MO1-ctnnb2 ZDB-PUB-060313-12
- fgfr2: (astrocyte decreased amount) WT + MO6-fgfr2 ZDB-PUB-231003-57; (astrocyte development decreased process quality) WT + MO6-fgfr2 ZDB-PUB-231003-57; (oligodendrocyte development increased process quality) WT + MO6-fgfr2 ZDB-PUB-231003-57; 2 more
- gli2a: (physical object quality) gli2a<ty119/ty119> ZDB-PUB-101201-47
- esco2: (commissural neuron axon guidance disrupted) esco2<hi2865Tg/hi2865Tg> (AB/TU) ZDB-PUB-100910-14
- rab5b: (decreased size) WT + MO1-rab5b ZDB-PUB-141206-3
- vik: (quality) vik<m331> (AB) ZDB-PUB-060503-2
- bcor: (retinal pigmented epithelium mislocalized adaxially) WT + MO1-bcor ZDB-PUB-130610-75
- unm_tu13: (morphology) unm_tu13<tu13/tu13> ZDB-PUB-970210-19; (quality) unm_tu13<tu13> ZDB-PUB-060503-2
- rax: (quality) rx3<ne2611/ne2611> ZDB-PUB-060503-2
- auts2a (activator of transcription and developmental regulator AUTS2 a): (has fewer parts of type neuron) WT + MO3-auts2a ZDB-PUB-130131-8; (has fewer parts of type neuron) WT + MO4-auts2a ZDB-PUB-130131-8
- dab2: (increased amount) ia5Tg/+; zn1Tg/+ + CRISPR1-dab2 ZDB-PUB-160113-5
- pycr1b: (decreased size) WT + MO2-pycr1b ZDB-PUB-150414-9
- cad: (cell death increased process quality) cad<sl23/sl23> ZDB-PUB-140113-22
- smo: (axon guidance process quality) smo<b641/b641> (AB) ZDB-PUB-010927-3; (quality) smo<b641/b641> (AB) ZDB-PUB-060503-2; (quality) smo<hi1640Tg> ZDB-PUB-060503-2; 2 more
- scn12aa: (apoptotic) WT + MO1-scn12aa ZDB-PUB-100330-29
- ppm1g: (ventricular zone apoptotic) WT + MO1-ppm1g ZDB-PUB-130708-39
- hmgb1a: (neuromere disheveled) WT + MO3-hmgb1a ZDB-PUB-110518-55
- apc: (wholly dorsalized) apc<zf134/zf134> ZDB-PUB-090429-13
- ppp4ca: (axon decreased size) WT + MO5-ppp4ca ZDB-PUB-120510-20; (axon disorganized) WT + MO5-ppp4ca ZDB-PUB-120510-20
- rtn4b: (decreased size) WT + MO2-rtn4b ZDB-PUB-140513-98; (decreased size) WT + MO1-rtn4b ZDB-PUB-140513-98; (deformed) t10Tg + MO2-rtn4b ZDB-PUB-140513-98; 1 more
- trappc11: (decreased amount) AB + MO1-trappc11 ZDB-PUB-230226-32
- rps3: (protruding) AB + MO1-rps3 ZDB-PUB-061229-22
- zic1: (physical object quality) WT + MO4-zic1 ZDB-PUB-090622-3
- unm_m513: (quality) unm_m513<m513> (AB) ZDB-PUB-060503-2
- oprm1: (apoptotic) WT + MO1-oprm1 ZDB-PUB-130201-17
- f2 (coagulation factor II, thrombin): (increased amount) WT + MO1-f2 ZDB-PUB-090518-21
- dyrk1aa: (hemorrhagic) dyrk1aa<krb1/krb1> ZDB-PUB-190507-7
- scn5lab: (apoptotic) WT + MO1-scn5lab ZDB-PUB-100330-29
- dhcr7 (7-dehydrocholesterol reductase): (cholesterol decreased amount) AB/TL + MO1-dhcr7 ZDB-PUB-201021-15
- esrrgb: (shape) WT + MO1-esrrgb ZDB-PUB-140513-127; (shape) WT + MO2-esrrgb ZDB-PUB-140513-127
- ctcf: (morphology) WT + MO3-ctcf ZDB-PUB-180504-13; (morphology) WT + MO4-ctcf ZDB-PUB-180504-13
- rps8a: (protruding) AB + MO1-rps8a ZDB-PUB-061229-22
- ankk1: (decreased distribution) ankk1<qm3/qm3> (TU) ZDB-PUB-220226-24
- mapk3: (axon decreased size) WT + MO5-mapk3 ZDB-PUB-120510-20; (axon disorganized) WT + MO5-mapk3 ZDB-PUB-120510-20
- spz: (quality) spz<m250> (AB) ZDB-PUB-060503-2
- rpl38 (ribosomal protein L38): (protruding) AB + MO1-rpl38 ZDB-PUB-061229-22
- scn1laa: (transmission of nerve impulse process quality) scn1laa<sa1674/sa1674> (TL) ZDB-PUB-170112-7
- nedd1 (NEDD1 gamma-tubulin ring complex targeting factor): (apoptotic) WT + MO1-nedd1 + MO2-nedd1 ZDB-PUB-100223-12
- katnal2: (decreased area) katnal2<zf3701/zf3701> ZDB-PUB-220813-3
- hcfc1a: (neuronal stem cell increased amount) hcfc1a<co60/+> ZDB-PUB-200612-1; (neural precursor cell proliferation increased occurrence) hcfc1a<co60/+> ZDB-PUB-200612-1; (cell proliferation in forebrain increased occurrence) hcfc1a<co60/+> ZDB-PUB-200612-1
- ap1g2: (decreased amount) WT + MO1-ap1g2 ZDB-PUB-170405-7; (morphology) WT + MO1-ap1g2 ZDB-PUB-170405-7
- plod3: (decreased amount) plod3<vu222/vu222> ZDB-PUB-191102-11
- cltca: (decreased size) cltca<ct116aGt/ct116aGt> (AB/TL) ZDB-PUB-111117-23
- vrk1: (heterochromatin increased distribution) vrk1<zf4093/zf4093> (AB) ZDB-PUB-230712-36; (nuclear envelope structure) vrk1<zf4093/zf4093> (AB) ZDB-PUB-230712-36; (decreased diameter) vrk1<zf4093/zf4093> (AB) ZDB-PUB-230712-36; 1 more
- cul4a: (primary neuron decreased amount) WT + MO1-cul4a ZDB-PUB-190507-40
- mettl5: (decreased size) nl1Tg + MO2-mettl5 ZDB-PUB-191001-1; (decreased size) nl1Tg + MO1-mettl5 ZDB-PUB-191001-1
- fbxo5: (ventral region structure) fbxo5<x1/x1> ZDB-PUB-130514-1
- grip2a: (dorsal region aplastic) grip2a<t2800> ZDB-PUB-050913-5
- dry: (structure) dry<a64/a64> ZDB-PUB-070409-22; (decreased size) dry<a64/a64> ZDB-PUB-070409-22
- rerea: (increased distribution) rerea<tb210/tb210> (AB/TL) ZDB-PUB-221229-4
- npc1: (ganglioside GM1 increased amount) AB/TL + MO1-npc1 ZDB-PUB-201021-15; (cholesterol increased amount) AB/TL + MO1-npc1 ZDB-PUB-201021-15
- yy1a: (decreased size) WT + MO1-yy1a ZDB-PUB-160301-1
- cul4b: (primary neuron decreased amount) WT + MO2-cul4b ZDB-PUB-190507-40
- bcl6aa: (retinal pigmented epithelium mislocalized adaxially) WT + MO1-bcl6aa ZDB-PUB-130610-75
- rpl11: (protruding) AB + MO1-rpl11 ZDB-PUB-061229-22; (increased size) WT + MO1-rpl11 ZDB-PUB-090112-14
- insrb: (decreased size) WT + MO1-insrb ZDB-PUB-080825-33
- sdc4: (ventricular zone increased amount) AB + MO3-sdc4 ZDB-PUB-160505-3
- fgf16: (morphology) WT + MO2-fgf16 ZDB-PUB-141031-2; (morphology) WT + MO1-fgf16 ZDB-PUB-141031-2; (has fewer parts of type GABAergic neuron) WT + MO1-fgf16 ZDB-PUB-141031-2; 4 more
- egl: (quality) egl<m691> (AB) ZDB-PUB-060503-2
- vwc2: (lacks all parts of type supraoptic tract) WT + MO1-vwc2 ZDB-PUB-170428-4; (GABAergic neuron differentiation decreased process quality) WT + MO1-vwc2 ZDB-PUB-170428-4; (lacks all parts of type anterior commissure) WT + MO1-vwc2 ZDB-PUB-170428-4; 1 more
- nop58: (quality) nop58<hi3118Tg> ZDB-PUB-060503-2; (pointed) nop58<hi3118Tg/hi3118Tg> ZDB-PUB-040708-1
- gpc4: (increased width) gpc4<m119/m119> ZDB-PUB-080422-11
- apex1: (decreased amount) WT + MO4-apex1 ZDB-PUB-190427-6; (increased size) WT + MO4-apex1 ZDB-PUB-190427-6; (morphology) WT + MO4-apex1 ZDB-PUB-190427-6
- cdk9: (hypoplastic) WIK + MO3-cdk9 ZDB-PUB-161008-8
- pdgfrb: (capillary increased diameter) pdgfrb<sa16389/sa16389>; ncv1Tg; ncv22Tg ZDB-PUB-210728-39; (brain vasculature absent) pdgfrb<sa16389/sa16389>; ncv1Tg; ncv22Tg ZDB-PUB-210728-39; (arteriole dilated) pdgfrb<sa16389/sa16389>; ncv1Tg; ncv25Tg ZDB-PUB-210728-39; 1 more
- kdm6a: (neuron differentiation decreased process quality) AB/TL + MO3-kdm6a + MO4-kdm6a ZDB-PUB-150515-6; (nucleus elongated) AB/TL + MO3-kdm6a + MO4-kdm6a ZDB-PUB-150515-6
- pes1: (commissural neuron axon guidance disrupted) pes<hi2Tg/hi2Tg> (AB/TU) ZDB-PUB-100910-14; (morphology) pes<vu166/vu166>; vu12Tg ZDB-PUB-120306-13; (morphology) pes<vu166/+>; pes<hi2Tg/+>; vu12Tg ZDB-PUB-120306-13
- mpi: (decreased size) AB + MO1-mpi ZDB-PUB-120822-17
- otx1: (decreased size) otx1<tud37Gt/tud37Gt> (AB/TL) ZDB-PUB-131219-1; (morphology) otx1<tud37Gt/tud37Gt> (AB) ZDB-PUB-150618-1
- elavl1b: (dilated) WT + MO1-elavl1b ZDB-PUB-150628-2
- shha: (decreased amount) AB + MO1-shha ZDB-PUB-170512-2
- cdipt: (decreased width) cdipt<hi559Tg/hi559Tg> ZDB-PUB-120510-20; (decreased width) WT + MO3-cdipt ZDB-PUB-120510-20
- taf1: (decreased amount) taf1<stl456/stl456> ZDB-PUB-231002-109
- igf2b: (morphology) AB/TU + MO1-igf2b + MO2-igf2b ZDB-PUB-090518-24
- dtx1: (neuroblast decreased amount) TU + MO1-dtx1 ZDB-PUB-151231-7
- psen1: (microglial cell increased amount) psen1<uaa10/+> ZDB-PUB-200125-10
- pla2g6: (increased amount) TL + MO1-pla2g6 + MO4-tp53 ZDB-PUB-180119-5; (axon defasciculated) TL + MO1-pla2g6 + MO4-tp53 ZDB-PUB-180119-5; (axonal fasciculation decreased occurrence) TL + MO1-pla2g6 + MO4-tp53 ZDB-PUB-180119-5
- csnk1a1: (commissural neuron axon guidance disrupted) csnk1a1<hi2069Tg/hi2069Tg> (AB/TU) ZDB-PUB-100910-14; (astrocyte morphology) csnk1a1<hi2069Tg/hi2069Tg> (AB/TU) ZDB-PUB-100910-14
- chmp1a: (decreased volume) WT + MO1-chmp1a ZDB-PUB-121012-1; (decreased volume) WT + MO2-chmp1a ZDB-PUB-121012-1
- voy: (quality) voy<m766> (AB) ZDB-PUB-060503-2
- rab5c: (morphology) WT + MO1-rab5c ZDB-PUB-141206-3; (morphology) WT + MO1-rab5c + MO4-tp53 ZDB-PUB-141206-3
- kdm1a: (apoptotic) AB + MO2-kdm1a ZDB-PUB-090505-20
- snap29 (synaptosome associated protein 29): (spatial pattern) snap29<sa13359/sa13359> ZDB-PUB-190206-10
- dhx16: (pointed) dhx16<hi4049Tg/hi4049Tg> ZDB-PUB-040708-1; (quality) dhx16<hi4049Tg> ZDB-PUB-060503-2
- ptch2: (increased distribution) ptch2<tc294z/tc294z>; z200Tg (TL, TU) ZDB-PUB-240822-6; (increased amount) ptch2<tc294z/tc294z>; z200Tg (TL, TU) ZDB-PUB-240822-6
- insra (insulin receptor a): (decreased size) WT + MO1-insra ZDB-PUB-080825-33
- pals1a (protein associated with LIN7 1, MAGUK p55 family member a): (commissural neuron axon guidance disrupted) pals1a<hi2226Tg/hi2226Tg> (AB/TU) ZDB-PUB-100910-14
- tcf7l1a: (decreased size) tcf7l1a<m881/m881> ZDB-PUB-190220-2; (quality) tcf7l1a<m881/m881> ZDB-PUB-060503-2; (aplastic) tcf7l1a<m881/m881> (AB) ZDB-PUB-001102-1; 4 more
- kmt2d: (nucleus elongated) AB/TL + MO2-kmt2d + MO3-kmt2d ZDB-PUB-150515-6; (neuron differentiation decreased process quality) AB/TL + MO2-kmt2d + MO3-kmt2d ZDB-PUB-150515-6
- fut8a: (decreased size) AB + MO2-fut8a ZDB-PUB-101115-20; (decreased size) AB + MO1-fut8a ZDB-PUB-101115-20
- glrx2: (apoptotic) WT + MO1-glrx2 ZDB-PUB-111206-8
- mak16: (commissural neuron axon guidance disrupted) mak16<hi1055aTg/hi1055aTg> (AB/TU) ZDB-PUB-100910-14
- aldoaa: (decreased width) WT + MO1-aldoaa ZDB-PUB-120510-20
- atxn7: (ventral region increased amount) AB + MO1-atxn7 ZDB-PUB-181118-11
- rps15a: (protruding) AB + MO1-rps15a ZDB-PUB-061229-22
